# GO0000975 regulatory region dna binding

Organism: Homo sapiens
Source: miEAA, miRWalk GO mature

microRNAs (43):
hsa-miR-9-5p, hsa-miR-17-5p, hsa-miR-210-3p, hsa-miR-423-5p, hsa-miR-760, hsa-miR-34c-5p, hsa-miR-26a-5p, hsa-miR-383-5p, hsa-let-7c-5p, hsa-miR-26b-5p, hsa-let-7f-5p, hsa-miR-296-3p, hsa-let-7a-5p, hsa-miR-146a-5p, hsa-miR-370-3p, hsa-miR-93-5p, hsa-miR-21-5p, hsa-let-7g-5p, hsa-miR-34a-5p, hsa-miR-30d-5p, hsa-miR-146b-5p, hsa-let-7g, hsa-miR-27a-3p, hsa-let-7e, hsa-miR-20a-5p,
hsa-let-7b-5p, hsa-miR-34b-3p, hsa-let-7c, hsa-miR-125b-5p, hsa-miR-185-5p, hsa-miR-98-5p, hsa-miR-106a-5p, hsa-miR-15a-5p, hsa-miR-106b-5p, hsa-let-7d-5p, hsa-miR-204-5p, hsa-let-7b, hsa-miR-335-5p, hsa-miR-16-5p, hsa-let-7e-5p, hsa-miR-155-5p, hsa-miR-92a-3p, hsa-miR-22-3p
